Pathway: EPH-ephrin mediated repulsion of cells
Species: Rattus norvegicus
Database: Reactome, Enrichment Map gene sets
Identifier: R-RNO-3928665.1
Note: members projected from human orthologs

Genes (23):
Aph1a, Efnb1, Efnb2, Efnb3, Ephb1, Ephb2, Ephb3, Ephb4, Ephb6, Fyn, Lyn, Mmp2, Mmp9, Ncstn, Psen1, Psen2, Psenen, Rac1, Src, Tiam1, Vav2, Vav3, Yes1
